GO term: spontaneous exocytosis of neurotransmitter
Species: Homo sapiens
Database: Gene Ontology annotations
Description: The release of a neurotransmitter into the synaptic cleft, where the release step is independent of the presence of calcium ions (Ca2+). The neurotransmitter is contained within a membrane-bounded vesicle, and is released by fusion of the vesicle with the presynaptic plasma membrane of a nerve cell.
Identifier: GO:0048792
Synonyms: spontaneous synaptic vesicle exocytosis
Parent terms: is a neurotransmitter secretion; is a synaptic vesicle exocytosis
Aspect: biological process
Evidence codes: IEA electronic annotation

Genes annotated directly (1):
- SYT12 (synaptotagmin 12): involved in, IEA
